Gene list: STAT3 pathway
Species: Homo sapiens
Database: Enrichr library BioPlanet 2019
Set type: genes taking part in a curated pathway
Resource: https://tripod.nih.gov/bioplanet/

Genes (19):
AGTR1, CISH, IL6, IL6R, JAK1, JAK2, JAK3, MAPK1, MAPK3, MTOR, PIAS3, RAC1, RAC2, RAC3, REG1A, SLTM, SRC, STAT3, TYK2
